Organism: Caenorhabditis elegans
Source: Gene Ontology annotations
Aspect: molecular function
Evidence codes: EXP inferred from experiment; IEA electronic annotation; IMP mutant phenotype

Genes annotated directly (1):
- set-4 (Histone-lysine N-methyltransferase Suv4-20): enables, IMP PMID:22393255; EXP PMID:23028348; IEA

GO term: histone H4K20me methyltransferase activity
Catalysis of the reaction: N(6)-methyl-L-lysyl(20)-[histone H4] + S-adenosyl-L-methionine = H+ + N(6),N(6)-dimethyl-L-lysyl(20)-[histone H4] + S-adenosyl-L-homocysteine. This reaction is the addition of a methyl group to the monomethylated lysine residue at position 20 of histone H4, producing H4K20me2.
Identifier: GO:0140941
Synonyms: histone H4 methyl lysine(20) N-methyltransferase activity (H4-K20 specific); histone H4K20me methylase activity
Parent terms: is a histone H4K20 methyltransferase activity
